Organism: Homo sapiens
Source: Harmonizome dataset GO Biological Process Annotations 2015
Set type: biological process

Genes (159):
AARS1, ACADVL, ADD1, AIFM1, ALOX15, AMFR, ANKS4B, ARFGAP1, ASNS, ATF3, ATF4, ATF6, ATF6B, ATG10, ATP2A1, ATP2A2, ATP6V0D1, BAG6, BAK1, BAX, BCL2, BCL2L11, BHLHA15, BRSK2, CALR,
CASP12, CASP4, CCDC47, CCL2, CCND1, CEBPB, CERT1, CHAC1, CREB3L1, CREB3L2, CREB3L3, CREB3L4, CTDSP2, CTH, CUL7, CXCL8, CXXC1, DAB2IP, DCTN1, DDIT3, DDRGK1, DDX11, DERL1, DERL2, DERL3,
DNAJB11, DNAJB9, DNAJC10, DNAJC3, EDEM1, EIF2AK2, EIF2AK3, EIF2AK4, EIF2B5, EIF2S1, ERN1, ERN2, ERO1A, ERP27, ERP44, EXTL3, FKBP14, GFPT1, GOSR2, GSK3A, GSK3B, HDGF, HERPUD1, HSP90B1, HSPA5,
HYOU1, IFNG, IGFBP1, ITPR1, JUN, KDELR3, KLHDC3, LMNA, MAP3K5, MBTPS1, MBTPS2, MYDGF, NCK1, NFE2L2, NIBAN1, OS9, P4HB, PARP16, PDIA2, PDIA3, PDIA4, PDIA5, PDIA6, PDILT, PIK3R1,
PIK3R2, PLA2G6, PML, PPP1R15A, PPP2CB, PPP2R5B, PREB, PRKN, PTPN1, RNF121, RNF175, SCAMP5, SDF2L1, SEC31A, SEL1L, SELENOK, SELENOS, SERP1, SHC1, SRPRA, SRPRB, SRPX, SSR1, STC2, STUB1,
SYVN1, TARDBP, TATDN2, TBL2, THBS1, THBS4, TLN1, TMBIM6, TMX1, TMX3, TMX4, TNFRSF10B, TP53, TPP1, TRAF2, TRIB3, TSPYL2, TXNDC11, TXNDC5, UBA5, UBE2K, UBQLN1, UFC1, UFL1, UFM1,
USP19, VAPB, VCP, WFS1, WIPI1, XBP1, YIF1A, YOD1, ZBTB17

Gene list: response to endoplasmic reticulum stress
Any process that results in a change in state or activity of a cell (in terms of movement, secretion, enzyme production, gene expression, etc.) as a result of a stress acting at the endoplasmic reticulum. ER stress usually results from the accumulation of unfolded or misfolded proteins in the ER lumen. (Gene Ontology, GO_0034976)
Link: http://amigo.geneontology.org/amigo/term/GO:0034976
